germline cell cycle switching, mitotic to meiotic cell cycle
Macaca mulatta, Gene Ontology annotations

The process in which a germline cell switches cell cycle mode from mitotic to meiotic division.

Identifier: GO:0051729
Synonyms: germline conversion to meiotic cell cycle; germline entry into meiotic cell cycle; germline initiation of meiotic cell cycle
Parent terms: is a cell cycle switching, mitotic to meiotic cell cycle
Aspect: biological process
Evidence codes: IEA electronic annotation

Genes annotated directly (2):
- MEIOC (meiosis specific with coiled-coil domain): involved in, IEA
- YTHDC2 (YTH N6-methyladenosine RNA binding protein C2): involved in, IEA
